Kinase: ITK (IL2 inducible T cell kinase)
Species: Homo sapiens
Database: KEA3, STRING.bind library
Content: physical partners from STRING

Interacting proteins (69):
A1BG-AS1, BIRC6, BLK, BLNK, BTK, CASK, CBL, CBLB, CBLC, CD3E, CD4, CRK, CRKL, CSF2RB, DLG5, FGR, FN1, FYN, GRAP, GRAP2, GRAPL, GRB2, GRID2IP, GTF2I, HCK,
HSP90AA1, HSP90AB1, IGDCC3, IL21R, IL2RB, IL7R, INPPL1, LAT, LCK, LCP2, LNX1, LRIT1, LRIT3, LYN, MAF, MAGI3, MAP2K1, MAP2K2, MAP2K5, PATJ, PDZD2, PLCG1, PLCG2, PTPRQ, RAF1,
SGK3, SH2D2A, SHC1, SHC2, SHC3, SHC4, SOS1, SRC, SYK, TEC, TRAP1, TXK, VAV1, VAV2, VAV3, WAS, WASL, YES1, ZAP70
